# Emc8

Organism: Mus musculus
Source: miEAA, miRTarBase mature

microRNAs (15):
- mmu-miR-105
- mmu-miR-150-5p
- mmu-miR-1971
- mmu-miR-1981-5p
- mmu-miR-1983
- mmu-miR-291a-3p
- mmu-miR-294-3p
- mmu-miR-295-3p
- mmu-miR-302a-3p
- mmu-miR-302b-3p
- mmu-miR-302d-3p
- mmu-miR-3110-5p
- mmu-miR-412-3p
- mmu-miR-5125
- mmu-miR-5127
